TBC1D32 (Homo sapiens): relations recorded in MSigDB transcription factor motif sets

TBC1D32 has its expression controlled by ATF2; ATF3; ATF4; CREB1; FOXA1; FOXN1; JUN; MAZ; MEF2A; NRF1.